Set: MP_SHORT_MANDIBLE
Species: Mus musculus
Database: MSigDB 2026.2.Mm, Mammalian Phenotype Ontology
Description: reduced length of the lower bony framework of the mouth where the inferior teeth are held
Exact source: MP:0000088

Members (66):
- Alx1 (ALX homeobox 1)
- Ascl5 (achaete-scute family bHLH transcription factor 5)
- Baz1b (bromodomain adjacent to zinc finger domain, 1B)
- Bmp5 (bone morphogenetic protein 5)
- Brd4 (bromodomain containing 4)
- Cacna1s (calcium channel, voltage-dependent, L type, alpha 1S subunit)
- Cask (calcium/calmodulin dependent serine protein kinase)
- Ccn2 (cellular communication network factor 2)
- Chrd (chordin)
- Chst11 (carbohydrate sulfotransferase 11)
- Chuk (conserved helix-loop-helix ubiquitous kinase)
- Col11a1 (collagen, type XI, alpha 1)
- Col2a1 (collagen, type II, alpha 1)
- Dlx5 (distal-less homeobox 5)
- Ednra (endothelin receptor type A)
- Egfr (epidermal growth factor receptor)
- Fgf9 (fibroblast growth factor 9)
- Fgfr1 (fibroblast growth factor receptor 1)
- Fgfr2 (fibroblast growth factor receptor 2)
- Foxc1 (forkhead box C1)
- Gsc (goosecoid homeobox)
- Hand2 (heart and neural crest derivatives expressed 2)
- Hnrnph2 (heterogeneous nuclear ribonucleoprotein H2)
- Hoxa3 (homeobox A3)
- Hspg2 (perlecan (heparan sulfate proteoglycan 2))
- Ifitm5 (interferon induced transmembrane protein 5)
- Ihh (Indian hedgehog)
- Kat6b (K(lysine) acetyltransferase 6B)
- Limk2 (LIM domain kinase 2)
- Loxl3 (lysyl oxidase-like 3)
- Ltbp1 (latent transforming growth factor beta binding protein 1)
- Mmp14 (matrix metallopeptidase 14 (membrane-inserted))
- Mmp2 (matrix metallopeptidase 2)
- Msx1 (msh homeobox 1)
- Pappa2 (pappalysin 2)
- Pdpk1 (3-phosphoinositide dependent protein kinase 1)
- Pds5b (PDS5 cohesin associated factor B)
- Phex (phosphate regulating endopeptidase homolog, X-linked)
- Pitx1 (paired-like homeodomain transcription factor 1)
- Pole4 (polymerase (DNA-directed), epsilon 4 (p12 subunit))
- Prickle1 (prickle planar cell polarity protein 1)
- Pth1r (parathyroid hormone 1 receptor)
- Pthlh (parathyroid hormone-like peptide)
- Rfng (RFNG O-fucosylpeptide 3-beta-N-acetylglucosaminyltransferase)
- Ror2 (receptor tyrosine kinase-like orphan receptor 2)
- Rspo2 (R-spondin 2)
- Ryk (receptor-like tyrosine kinase)
- Satb2 (special AT-rich sequence binding protein 2)
- Sh3pxd2b (SH3 and PX domains 2B)
- Six1 (sine oculis-related homeobox 1)
- Ski (ski proto-oncogene)
- Sostdc1 (sclerostin domain containing 1)
- Sox9 (SRY (sex determining region Y)-box 9)
- Tbx1 (T-box 1)
- Tbx15 (T-box 15)
- Tcof1 (treacle ribosome biogenesis factor 1)
- Tfap2a (transcription factor AP-2, alpha)
- Tgds (TDP-glucose 4,6-dehydratase)
- Tgfb2 (transforming growth factor, beta 2)
- Tmem107 (transmembrane protein 107)
- Trps1 (transcriptional repressor GATA binding 1)
- Vegfa (vascular endothelial growth factor A)
- Wdr19 (WD repeat domain 19)
- Wnt5a (WNT family member 5A)
- Xylt1 (xylosyltransferase 1)
- Zeb1 (zinc finger E-box binding homeobox 1)
